Organism: Xenopus tropicalis
Source: Gene Ontology annotations
Aspect: cellular component
Evidence codes: IBA biological aspect of ancestor; IEA electronic annotation

Genes annotated directly: part of, IEA (13):
itgax, itga4, itgav, itga1, itga2b.2, itga2b, itga6, itga5, itga11, itga9, itga2, itgal, itga10

Genes annotated directly: part of, IEA; IBA (7):
itga3, itga7, itga8, itgad, itgae, LOC101735096, LOC116407803

Genes annotated directly: part of, IBA (8):
itgbl1, itgb8, itgb7, itgb2, itgb3, itgb4, itgb1, itgb5

Further genes annotated to more specific terms (1):
itgb6

GO term: integrin complex
A protein complex that is composed of one alpha subunit and one beta subunit, both of which are members of the integrin superfamily of cell adhesion receptors; the complex spans the plasma membrane and binds to extracellular matrix ligands, cell-surface ligands, and soluble ligands.
Identifier: GO:0008305
Parent terms: is a protein complex involved in cell adhesion; is a plasma membrane signaling receptor complex
Child terms with annotated genes: integrin alpha1-beta1 complex (1); integrin alpha2-beta1 complex (1); integrin alpha4-beta1 complex (1); integrin alpha4-beta7 complex (1); integrin alpha5-beta1 complex (1); integrin alpha6-beta1 complex (1); integrin alpha6-beta4 complex (1); integrin alpha9-beta1 complex (1); integrin alpha10-beta1 complex (1); integrin alpha11-beta1 complex (1); integrin alphav-beta1 complex (1); integrin alphav-beta6 complex (1); integrin alphav-beta8 complex (1); integrin alphaL-beta2 complex (1); integrin alphaIIb-beta3 complex (1)
